# positive regulation of hydrogen peroxide catabolic process

Organism: Canis lupus familiaris
Source: Gene Ontology annotations
Aspect: biological process
Evidence codes: IEA electronic annotation

Any process that activates or increases the frequency, rate or extent of hydrogen peroxide catabolic process.

Genes annotated directly (1):
- SNCA (synuclein alpha): involved in, IEA

Identifier: GO:1903285
Synonyms: positive regulation of H2O2 catabolic process; positive regulation of hydrogen peroxide breakdown; positive regulation of hydrogen peroxide catabolism; positive regulation of hydrogen peroxide degradation; up regulation of H2O2 catabolic process; up regulation of hydrogen peroxide breakdown
Parent terms: is a positive regulation of catabolic process; is a regulation of hydrogen peroxide catabolic process; is a positive regulation of reactive oxygen species metabolic process
Regulates: positively regulates hydrogen peroxide catabolic process
